Hogna carolinensis: curated Gene Ontology annotations
Source: UniProt-GOA
Evidence codes: EXP inferred from experiment

extracellular region (cellular component, GO:0005576)
- P61507 (M-lycotoxin-Hc1a): located in, EXP PMID:9442044
